Organism: Aspergillus nidulans FGSC A4
Source: Gene Ontology annotations
Aspect: molecular function
Further genes annotated only to more specific terms: 334
Evidence codes: IEA electronic annotation

Genes annotated directly (1):
- ANIA_10677 (DNA-dependent ATPase RAD54): enables, IEA

GO term: hydrolase activity, acting on acid anhydrides
Catalysis of the hydrolysis of any acid anhydride.
Identifier: GO:0016817
Parent terms: is a hydrolase activity
Child terms with annotated genes: hydrolase activity, acting on acid anhydrides, in phosphorus-containing anhydrides (334)
